SIGLEC11 (Homo sapiens): relations recorded in curated interaction databases

SIGLEC11 interacts with LGALS3BP (BioGRID) [PMID 25320078]; PTPN11 (BioGRID/HPRD) [PMID 11986327]; PTPN6 (BioGRID/HPRD) [PMID 11986327]; TLR3 (IntAct) [PMID 25187624]; TLR4 (IntAct) [PMID 25187624]; TLR5 (IntAct) [PMID 25187624].